Gene list: STK4
Species: Homo sapiens
Database: Harmonizome dataset PhosphoSitePlus Substrates of Kinases
Description: serine/threonine kinase 4. The protein encoded by this gene is a cytoplasmic kinase that is structurally similar to the yeast Ste20p kinase, which acts upstream of the stress-induced mitogen-activated protein kinase cascade. The encoded protein can phosphorylate myelin basic protein and undergoes autophosphorylation. A caspase-cleaved fragment of the encoded protein has been shown to be capable of phosphorylating histone H2B. The particular phosphorylation catalyzed by this protein has been correlated with apoptosis, and it's possible that this protein induces the chromatin condensation observed in this process. [provided by RefSeq, Jul 2008] (NCBI Entrez Gene Database, 6789)
Link: http://www.ncbi.nlm.nih.gov/gene/6789
Set type: kinase
Association: substrate-kinase associations from low-throughput or high-throughput phosphoproteomics data
Measurement: association by data aggregation

Genes (11):
- ABL1 (ABL proto-oncogene 1, non-receptor tyrosine kinase)
- AURKB (aurora kinase B)
- BECN1 (beclin 1)
- FOXO3 (forkhead box O3)
- H2AX (H2A.X variant histone)
- H2BC3 (H2B clustered histone 3)
- MOB1B (MOB kinase activator 1B)
- PRDX1 (peroxiredoxin 1)
- STK38 (serine/threonine kinase 38)
- STK4 (serine/threonine kinase 4)
- TNNI3 (troponin I3, cardiac type)
